converging
Homo sapiens, Harmonizome dataset GeneRIF Biological Term Annotations

Set type: biological term
Association: gene-biological term associations from literature-supported statements describing functions of genes
Measurement: association by literature curation

Genes (45):
GHRL, NPSR1, PRKACA, PTX3, SCNN1D, AURKA, NKX3-1, CTNNAL1, P2RX3, GSK3B, YWHAB, SNCA, PIM1, ATP2B2, MAPK1, MYC, CXCL8, BECN1, PXN, TGFB1, UNC13A, LY96, GJA3, MAPK3, BST1,
PIM2, PINK1, SGK1, DISC1, CHRNA4, HSF1, AKT1, EGFR, CFTR, CTNNB1, MAPT, HTRA2, DRD4, PACRG, CHAT, HNF4A, CD19, ITPR1, SRC, EGF
